Eomes (eomesodermin)
Mus musculus, TFLink, small-scale evidence

Targets (6):
- Il17a (interleukin 17A): inferred by curator [TRRUST]; PMID 21600798, 29087512
- Prf1 (perforin 1 (pore forming protein)): chromatin immunoprecipitation assay, inferred by curator [GTRD, TRRUST]; PMID 29087512, 27924024, 20096607
- Sox2 (SRY (sex determining region Y)-box 2): inferred by curator [TRRUST]; PMID 29087512, 22553033
- Mesp1 (mesoderm posterior 1): inferred by curator [TRRUST]; PMID 21822279, 29087512
- Rorc (RAR-related orphan receptor gamma): inferred by curator [TRRUST]; PMID 21600798, 29087512
- Ebf1 (early B cell factor 1): inferred by curator [TRRUST]; PMID 29087512, 22735158
